protein localization to basal ectoplasmic specialization
Mus musculus, Gene Ontology annotations

A process in which a protein is transported to, or maintained in, a location within a basal ectoplasmic specialization.

Identifier: GO:0120145
Synonyms: protein localisation in basal ectoplasmic specialization; protein localisation to basal ectoplasmic specialization; protein localization in basal ectoplasmic specialization
Parent terms: is a protein localization to cell-cell junction
Aspect: biological process
Evidence codes: IEA electronic annotation; ISO sequence orthology

Genes annotated directly (1):
- Cttn (cortactin): involved in, ISO; IEA
